# pcs

Organism: Homo sapiens
Source: Harmonizome dataset GeneRIF Biological Term Annotations
Set type: biological term
Association: gene-biological term associations from literature-supported statements describing functions of genes
Measurement: association by literature curation

Genes (21):
- AKT1 (AKT serine/threonine kinase 1)
- LPL (lipoprotein lipase)
- FURIN (furin, paired basic amino acid cleaving enzyme)
- PCSK5 (proprotein convertase subtilisin/kexin type 5)
- PRKACB (protein kinase cAMP-activated catalytic subunit beta)
- PAX5 (paired box 5)
- TNFSF13 (TNF superfamily member 13)
- PCSK1N (proprotein convertase subtilisin/kexin type 1 inhibitor)
- ERG (ETS transcription factor ERG)
- PRDM1 (PR/SET domain 1)
- HTR3B (5-hydroxytryptamine receptor 3B)
- ANGPTL4 (angiopoietin like 4)
- ALB (albumin)
- CXCR3 (C-X-C motif chemokine receptor 3)
- PRKACA (protein kinase cAMP-activated catalytic subunit alpha)
- PCSK7 (proprotein convertase subtilisin/kexin type 7)
- AR (androgen receptor)
- PRKG1 (protein kinase cGMP-dependent 1)
- PKIB (cAMP-dependent protein kinase inhibitor beta)
- PRKCG (protein kinase C gamma)
- PRKACG (protein kinase cAMP-activated catalytic subunit gamma)
